# Shoot_meristem

Organism: Homo sapiens
Source: Enrichr library Jensen TISSUES
Set type: genes or proteins expressed in a tissue or cell type
Resource: http://tissues.jensenlab.org/

Genes (13):
- ARHGAP29 (Rho GTPase activating protein 29)
- ATPSCKMT (ATP synthase c subunit lysine N-methyltransferase)
- CCT8 (chaperonin containing TCP1 subunit 8)
- CHAF1A (chromatin assembly factor 1 subunit A)
- GLRX5 (glutaredoxin 5)
- HMX3 (H6 family homeobox 3)
- NYX (nyctalopin)
- REXO1L1P (REXO1 like 1, pseudogene)
- RPL27 (ribosomal protein L27)
- RPL27A (ribosomal protein L27a)
- RPL28 (ribosomal protein L28)
- SNRK (SNF related kinase)
- TBPL2 (TATA-box binding protein like 2)
